microRNA set: negative regulation of electron transfer activity (GO:1904733)
Species: Mus musculus
Database: miEAA, GO Annotations indirect mature

microRNAs (16):
mmu-miR-466l-3p, mmu-miR-466d-3p, mmu-miR-466p-3p, mmu-miR-466m-3p, mmu-miR-344d-3p, mmu-miR-297b-3p, mmu-miR-466e-3p, mmu-miR-1b-5p, mmu-miR-410-3p, mmu-miR-467g, mmu-miR-466o-3p, mmu-miR-466c-3p, mmu-miR-344e-3p, mmu-miR-466a-3p, mmu-miR-875-5p, mmu-miR-466b-3p
